microRNA set: positive regulation of sprouting angiogenesis (GO:1903672)
Species: Mus musculus
Database: miEAA, GO Annotations indirect mature

microRNAs (69):
mmu-miR-20b-5p mmu-miR-212-3p mmu-miR-669a-3p mmu-miR-34a-5p mmu-miR-7b-5p mmu-miR-425-5p mmu-miR-216a-5p mmu-miR-292a-5p mmu-miR-34b-5p mmu-miR-150-5p mmu-miR-199a-5p mmu-miR-10b-5p mmu-miR-30c-5p mmu-miR-126a-5p mmu-miR-1a-3p mmu-miR-362-3p mmu-miR-20a-5p mmu-miR-15a-5p mmu-miR-466i-3p mmu-miR-124-5p mmu-miR-669f-3p mmu-miR-1929-5p mmu-miR-126a-3p mmu-miR-669a-3-3p mmu-miR-27a-3p
mmu-miR-23a-3p mmu-miR-7a-5p mmu-miR-34a-3p mmu-miR-199a-3p mmu-miR-344d-3p mmu-miR-216b-5p mmu-miR-142a-3p mmu-miR-29b-3p mmu-miR-541-5p mmu-miR-381-3p mmu-miR-122-5p mmu-miR-190a-5p mmu-miR-10a-5p mmu-miR-290a-5p mmu-miR-129-5p mmu-miR-106a-5p mmu-miR-101a-3p mmu-miR-101b-3p mmu-miR-107-3p mmu-miR-17-3p mmu-miR-146a-5p mmu-miR-329-3p mmu-miR-93-5p mmu-miR-145a-5p mmu-miR-31-5p
mmu-let-7e-5p mmu-miR-539-3p mmu-miR-17-5p mmu-miR-24-3p mmu-miR-16-5p mmu-miR-499-5p mmu-miR-410-3p mmu-miR-466f-3p mmu-miR-344e-3p mmu-miR-26a-5p mmu-miR-210-3p mmu-miR-466l-3p mmu-miR-144-3p mmu-miR-1912-3p mmu-miR-30a-5p mmu-miR-5101 mmu-miR-669o-3p mmu-miR-340-5p mmu-miR-1958
